GO term: ADP phosphatase activity
Species: Sus scrofa
Database: Gene Ontology annotations
Description: Catalysis of the reaction: ADP + H2O = AMP + phosphate + H+.
Identifier: GO:0043262
Synonyms: adenosine-diphosphatase activity
Parent terms: is a nucleoside diphosphate phosphatase activity
Aspect: molecular function
Evidence codes: EXP inferred from experiment; IEA electronic annotation

Genes annotated directly (3):
- CANT1 (calcium activated nucleotidase 1): enables, IEA
- ENTPD1 (ectonucleoside triphosphate diphosphohydrolase 1): enables, EXP PMID:10866813; EXP PMID:8996251; IEA
- SLC25A42 (solute carrier family 25 member 42): enables, IEA
